GO term: plasma membrane organization
Species: Macaca mulatta
Database: Gene Ontology annotations
Description: A process that is carried out at the cellular level which results in the assembly, arrangement of constituent parts, or disassembly of the plasma membrane.
Identifier: GO:0007009
Synonyms: plasma membrane organisation
Parent terms: is a membrane organization; part of endomembrane system organization
Child terms with annotated genes: plasma membrane repair (22); plasma membrane phospholipid scrambling (21); T-tubule organization (3); myelin maintenance (12); plasma membrane raft localization (1); plasma membrane raft organization (10); integrin biosynthetic process (1); regulation of plasma membrane sterol distribution (1); plasma membrane tubulation (16); cornified envelope assembly (5)
Aspect: biological process
Evidence codes: IBA biological aspect of ancestor; IEA electronic annotation

Genes annotated directly (4):
- TLCD1 (TLC domain containing 1): involved in, IBA; IEA
- OTOF (otoferlin): involved in, IBA
- FER1L6 (fer-1 like family member 6): involved in, IBA
- TLCD2 (TLC domain containing 2): involved in, IBA; IEA

Genes annotated directly: involved in, IEA (8):
- NHERF1 (NHERF family PDZ scaffold protein 1)
- BAIAP2 (BAR/IMD domain containing adaptor protein 2)
- ANK3 (ankyrin 3)
- BAIAP2L1 (BAR/IMD domain containing adaptor protein 2 like 1)
- BAIAP2L2 (BAR/IMD domain containing adaptor protein 2 like 2)
- MTSS2 (MTSS I-BAR domain containing 2)
- SPTBN1 (spectrin beta, non-erythrocytic 1)
- MTSS1 (MTSS I-BAR domain containing 1)

Further genes annotated to more specific terms (87):
- CAV2 (caveolin 2)
- TRPC5 (transient receptor potential cation channel subfamily C member 5)
- PLSCR2 (phospholipid scramblase 2)
- SNX18 (sorting nexin 18)
- STX2 (syntaxin 2)
- FA2H (fatty acid 2-hydroxylase)
- ANO5 (anoctamin 5)
- SNX9 (sorting nexin 9)
- XKR4 (XK related 4)
- FNBP1 (formin binding protein 1)
- LOC100425888
- EHD2 (EH domain containing 2)
- TSPAN6 (tetraspanin 6)
- PLSCR5 (phospholipid scramblase family member 5)
- BIN2 (bridging integrator 2)
- MYRF (myelin regulatory factor)
- DMKN (dermokine)
- WHAMM (WASP homolog associated with actin, golgi membranes and microtubules)
- LOC715778
- PTPRC (protein tyrosine phosphatase receptor type C)
- MYOF (myoferlin)
- ATG9A (autophagy related 9A)
- ABCD2 (ATP binding cassette subfamily D member 2)
- COL5A1 (collagen type V alpha 1 chain)
- CHMP2A (charged multivesicular body protein 2A)
- PRX (periaxin)
- ATG9B (autophagy related 9B)
- BIN1 (bridging integrator 1)
- HDAC3 (histone deacetylase 3)
- MICALL1 (MICAL like 1)
- PACSIN2 (protein kinase C and casein kinase substrate in neurons 2)
- SERINC5 (serine incorporator 5)
- ILK (integrin linked kinase)
- P2RX7 (purinergic receptor P2X 7)
- XKR8 (XK related 8)
- PACSIN3 (protein kinase C and casein kinase substrate in neurons 3)
- ARV1 (ARV1 homolog, fatty acid homeostasis modulator)
- VMP1 (vacuole membrane protein 1)
- XKR7 (XK related 7)
- PACSIN1 (protein kinase C and casein kinase substrate in neurons 1)
- RAB3A (RAB3A, member RAS oncogene family)
- CHMP4A (charged multivesicular body protein 4A)
- TRIP10 (thyroid hormone receptor interactor 10)
- SYT7 (synaptotagmin 7)
- CHMP7 (charged multivesicular body protein 7)
- FLOT1 (flotillin 1)
- CAVIN2 (caveolae associated protein 2)
- ANO3 (anoctamin 3)
- FNBP1L (formin binding protein 1 like)
- CHMP6 (charged multivesicular body protein 6)
- PLSCR1 (phospholipid scramblase 1)
- TM9SF1 (transmembrane 9 superfamily member 1)
- SOD1 (superoxide dismutase 1)
- SYT11 (synaptotagmin 11)
- MYH9 (myosin heavy chain 9)
- EMP2 (epithelial membrane protein 2)
- CLN3 (CLN3 lysosomal/endosomal transmembrane protein, battenin)
- MAFB (MAF bZIP transcription factor B)
- A0A1D5QK65
- CHMP4C (charged multivesicular body protein 4C)
- PLEC (plectin)
- CHMP2B (charged multivesicular body protein 2B)
- UGCG (UDP-glucose ceramide glucosyltransferase)
- BIN3 (bridging integrator 3)
- CHMP3 (charged multivesicular body protein 3)
- ABCD1 (ATP binding cassette subfamily D member 1)
- PLSCR3 (phospholipid scramblase 3)
- ANO7 (anoctamin 7)
- DEGS1 (delta 4-desaturase, sphingolipid 1)
- CAV1 (caveolin 1)
- CAV3 (caveolin 3)
- ARFGAP3 (ADP ribosylation factor GTPase activating protein 3)
- CHMP4B (charged multivesicular body protein 4B)
- A0A5F8A6J7
- DYSF (dysferlin)
- CHMP1B (charged multivesicular body protein 1B)
- PLSCR4 (phospholipid scramblase 4)
- ANO6 (anoctamin 6)
- SMPD1 (sphingomyelin phosphodiesterase 1)
- CNP (2',3'-cyclic nucleotide 3' phosphodiesterase)
- SERINC3 (serine incorporator 3)
- SNX33 (sorting nexin 33)
- CLU (clusterin)
- CHMP5 (charged multivesicular body protein 5)
- ANO4 (anoctamin 4)
- PALS1 (protein associated with LIN7 1, MAGUK p55 family member)
- NDRG1 (N-myc downstream regulated 1)
